Set: amino acid import
Species: Homo sapiens
Database: Harmonizome dataset GO Biological Process Annotations 2015
Description: The directed movement of amino acids into a cell or organelle. (Gene Ontology, GO_0043090)
Link: http://amigo.geneontology.org/amigo/term/GO:0043090
Set type: biological process

Genes (13):
SLC7A2 KCNJ10 CLN8 SLC6A5 SLC17A7 SLC3A2 HTT SLC11A1 SLC1A1 SH3BP4 SLC1A3 SLC6A1 SLC1A2
